Organism: Homo sapiens
Source: Harmonizome dataset GeneRIF Biological Term Annotations
Set type: biological term
Association: gene-biological term associations from literature-supported statements describing functions of genes
Measurement: association by literature curation

Genes (8):
- TFF3 (trefoil factor 3)
- IL6 (interleukin 6)
- TFF1 (trefoil factor 1)
- DDIT3 (DNA damage inducible transcript 3)
- RPS6KA4 (ribosomal protein S6 kinase A4)
- TFF2 (trefoil factor 2)
- RPS6KA5 (ribosomal protein S6 kinase A5)
- IL1B (interleukin 1 beta)

Gene set: tff
